Organism: Homo sapiens
Source: Harmonizome dataset COMPARTMENTS Curated Protein Localization Evidence Scores 2025
Set type: cellular component
Association: protein-cellular component associations by integrating evidence from manual literature curation
Measurement: association by literature curation

Genes (12):
FBN1 ADAMTS10 FBN2 MFAP1 ADAMTSL5 LTBP4 MFAP2 MFAP4 MFAP5 THSD4 EFEMP2 LTBP1

Gene set: Microfibril
Extracellular matrix components occurring independently or along with elastin. Thought to have force-bearing functions in tendon. In addition to fibrillins, microfibrils may contain other associated proteins. (Gene Ontology, GO_0001527)
Link: http://amigo.geneontology.org/amigo/term/GO:0001527
